BMS-986339
Homo sapiens, Probes & Drugs

Targets (9):
- ABCB11 (ATP binding cassette subfamily B member 11): biochemical pActivity 5.85
- CYP2C19 (cytochrome P450 family 2 subfamily C member 19): biochemical pActivity 5.16
- CYP2C9 (cytochrome P450 family 2 subfamily C member 9): biochemical pActivity 5.2
- FXR2 (FMR1 autosomal homolog 2): cellular pActivity 6.72
- KCNH2 (potassium voltage-gated channel subfamily H member 2): biochemical pActivity 5.35
- NR1H4 (nuclear receptor subfamily 1 group H member 4): agonist; biochemical pActivity 7.47; cellular pActivity 7.42
- NR1I2 (nuclear receptor subfamily 1 group I member 2): biochemical pActivity 4.3
- SLCO1B3 (solute carrier organic anion transporter family member 1B3): biochemical pActivity 4.87
- UGT1A1 (UDP glucuronosyltransferase family 1 member A1): biochemical pActivity 5.82
